Organism: Homo sapiens
Source: PathWhiz, Enrichment Map gene sets

Genes (18):
BPGM, GALM, PGAM1, PCK2, GAPDHS, ENO1, FBP2, SLC2A13, TPI1, HK1, GPI, MPC1, PANK4, ALDOB, CAD, MDH2, G6PC3, SLC25A18

Pathway: Glycogenosis, Type IB
Identifier: PW121893
